# Myogenesis R-HSA-525793

Organism: Homo sapiens
Source: Enrichr library Reactome 2022
Set type: genes taking part in a curated pathway
Resource: https://reactome.org/download-data

Genes (29):
- MEF2B (myocyte enhancer factor 2B)
- MEF2C (myocyte enhancer factor 2C)
- MEF2A (myocyte enhancer factor 2A)
- CDH2 (cadherin 2)
- BNIP2 (BCL2 interacting protein 2)
- MYOD1 (myogenic differentiation 1)
- TCF7L2 (transcription factor 7 like 2)
- MAPK11 (mitogen-activated protein kinase 11)
- CDON (cell adhesion associated, oncogene regulated)
- MYF5 (myogenic factor 5)
- ABL1 (ABL proto-oncogene 1, non-receptor tyrosine kinase)
- CDH15 (cadherin 15)
- MYF6 (myogenic factor 6)
- CDH4 (cadherin 4)
- CTNNA2 (catenin alpha 2)
- NTN3 (netrin 3)
- TCF12 (transcription factor 12)
- MEF2D (myocyte enhancer factor 2D)
- CTNNA1 (catenin alpha 1)
- MAPK14 (mitogen-activated protein kinase 14)
- MAP2K6 (mitogen-activated protein kinase kinase 6)
- TCF7L1 (transcription factor 7 like 1)
- SPAG9 (sperm associated antigen 9)
- MYOG (myogenin)
- CDC42 (cell division cycle 42)
- MAPK12 (mitogen-activated protein kinase 12)
- CTNNB1 (catenin beta 1)
- BOC (BOC cell adhesion associated, oncogene regulated)
- NEO1 (neogenin 1)
